GO term: regulation of muscle contraction
Species: Mus musculus
Database: Gene Ontology annotations
Description: Any process that modulates the frequency, rate or extent of muscle contraction.
Identifier: GO:0006937
Parent terms: is a regulation of muscle system process
Regulates: regulates muscle contraction
Child terms with annotated genes: regulation of smooth muscle contraction (76); regulation of striated muscle contraction (101); regulation of muscle filament sliding (4); negative regulation of muscle contraction (36); positive regulation of muscle contraction (59)
Aspect: biological process
Evidence codes: IDA direct assay; IEA electronic annotation; IMP mutant phenotype; ISO sequence orthology; ISS sequence or structural similarity; TAS traceable author statement

Genes annotated directly (13):
- Anxa6 (annexin A6): acts upstream of or within, IMP PMID:11919174
- Atp1a2 (ATPase, Na+/K+ transporting, alpha 2 polypeptide): acts upstream of or within, IMP (regulates muscle contraction) PMID:10360172
- Atp2a1 (ATPase, Ca++ transporting, cardiac muscle, fast twitch 1): acts upstream of or within, TAS PMID:11784029
- Atp2a2 (ATPase, Ca++ transporting, cardiac muscle, slow twitch 2): acts upstream of or within, TAS PMID:11784029 | involved in, IEA
- Casq1 (calsequestrin 1): acts upstream of or within, TAS PMID:11784029
- Casq2 (calsequestrin 2): acts upstream of or within, TAS PMID:11784029
- Chrna3 (cholinergic receptor, nicotinic, alpha polypeptide 3): acts upstream of or within, IMP (regulates muscle contraction) PMID:10318955
- Kcna1 (potassium voltage-gated channel, shaker-related subfamily, member 1): involved in, ISS; ISO
- Prkca (protein kinase C, alpha): acts upstream of or within, IMP PMID:14966518
- Ryr1 (ryanodine receptor 1, skeletal muscle): acts upstream of or within, TAS PMID:11784029
- Tnnc1 (troponin C, cardiac/slow skeletal): involved in, IEA; ISO
- Tnnc2 (troponin C2, fast): involved in, ISS; IEA; ISO
- Tnni3 (troponin I, cardiac 3): acts upstream of or within, IDA PMID:12551921

Genes annotated directly: involved in, IEA (5):
Adra1a, Tnnt2, Adra1b, Tnnt1, Tnnt3

Further genes annotated to more specific terms (165):
Abat, Ace2, Actn3, Ada, Adcy10, Adgrd1, Adora1, Adora2b, Adra2a, Adra2b, Adra2c, Adrb1, Adrb2, Adrb3, Agrn, Akap6, Akap9, Ank2, Arg2, Arhgap42, Atp1a1, Atp1b1, Atp2b1, Bin1, Bmp10,
C3, Cacna1c, Cacna1h, Cacna1s, Cacnb1, Cacnb2, Cacng1, Calca, Calcrl, Cald1, Calhm5, Calm1, Calm2, Calm3, Cav1, Cav3, Ccn2, Chga, Chrm2, Chrm3, Chrnb4, Ctnna3, Cttn, Dbn1, Dlg1,
Dmd, Dmpk, Dock4, Dock5, Dsc2, Dsg2, Dsp, Edn1, Edn2, Edn3, Ehd3, Eno1, F2r, Fgf13, Fkbp1a, Fkbp1b, Flt1, Fxyd1, Gata4, Ghrl, Ghsr, Gja5, Gnas, Gper1, Grcc10,
Grk2, Gstm7, Gsto1, Gucy1a1, Hcn4, Hdac4, Hsp90aa1, Htr7, Ins1, Ins2, Irag1, Itga2, Jup, Kbtbd13, Kcnj2, Kcnma1, Kcnq1, Kit, Lck, Map2k1, Mir448, Myh7, Myh7b, Myl3, Mylk,
Mylk2, Myocd, Nkx2-5, Nmu, Npnt, Nppa, Nr4a1, Oxgr1, Oxt, Oxtr, P2rx1, P2rx4, Pawr, Pde4b, Pde4d, Pde5a, Pkp2, Pln, Prkd1, Prkg1, Prok2, Ptafr, Ptger2, Ptger3, Ptger4,
Ptgs1, Ptgs2, Rangrf, Rem1, Rgs2, Rhoa, Rnf207, Rrad, Ryr2, Scn10a, Scn4a, Scn5a, Setd3, Shc1, Slc8a1, Slc8a3, Slc9a1, Smad7, Smtn, Sod1, Sphk1, Spx, Srf, Sri, Stc1,
Strit1, Stub1, Sumo1, Tacr1, Tacr2, Tacr3, Tbxa2r, Tmem38a, Tmem38b, Tnni3k, Trpm4, Trpv4, Ucn, Zc3h12a, Zdhhc21
